# negative regulation of vascular permeability

Organism: Bos taurus
Source: Gene Ontology annotations
Aspect: biological process
Evidence codes: IEA electronic annotation; ISS sequence or structural similarity

Any process that reduces the extent to which blood vessels can be pervaded by fluid.

Genes annotated directly (1):
- PDE2A (phosphodiesterase 2A): involved in, ISS

Genes annotated directly: involved in, IEA (5):
- PTPRJ (protein tyrosine phosphatase receptor type J)
- DDAH1 (dimethylarginine dimethylaminohydrolase 1)
- ANGPT1 (angiopoietin 1)
- PDE3A (phosphodiesterase 3A)
- RAMP2 (receptor activity modifying protein 2)

Identifier: GO:0043116
Synonyms: down regulation of vascular permeability; down-regulation of vascular permeability; downregulation of vascular permeability
Parent terms: is a regulation of vascular permeability
